Organism: Danio rerio
Source: Gene Ontology annotations
Aspect: biological process
Evidence codes: ISS sequence or structural similarity

Genes annotated directly (2):
- loxl3a (lysyl oxidase like 3a): involved in, ISS
- loxl3b (lysyl oxidase like 3b): involved in, ISS

GO term: fibronectin fibril organization
A process that is carried out at the cellular level which results in the assembly, arrangement of constituent parts, or disassembly of a fibronectin fibril.
Identifier: GO:1905590
Parent terms: is a supramolecular fiber organization
